Organism: Mus musculus
Source: Alliance of Genome Resources curated wild-type expression
Aspect: anatomical structure

Genes expressed here (69):
- Acvr1 (activin A receptor, type 1): (TS20, RNA in situ) PMID:7577669
- Alcam (activated leukocyte cell adhesion molecule): (TS15, RNA in situ) PMID:17409743; (TS17, immunohistochemistry) PMID:17409743
- Amph (amphiphysin): (TS13, RNA in situ) PMID:18973680
- Ankrd17 (ankyrin repeat domain 17): (TS15, knock-in reporter) PMID:11165478
- Armh4 (armadillo-like helical domain containing 4): (TS17, RNA in situ) PMID:31655130; (TS12, RNA in situ) PMID:31655130
- Asb4 (ankyrin repeat and SOCS box-containing 4): (TS15, RNA in situ) PMID:17636018
- Bmp4 (bone morphogenetic protein 4): (TS15, RNA in situ) PMID:15261829; (TS14, RNA in situ) PMID:23951403
- Ccbe1 (collagen and calcium binding EGF domains 1): (TS13, RNA in situ) PMID:22252499; (TS15, immunohistochemistry) PMID:22252499; 1 more
- Cd248 (CD248 antigen, endosialin): (TS19, knock-in reporter) PMID:21402174
- Cdh2 (cadherin 2): (TS15, immunohistochemistry) PMID:30157281
- Cgnl1 (cingulin-like 1): (TS13, RNA in situ) PMID:17462595
- Cited2 (Cbp/p300-interacting transactivator, with Glu/Asp-rich carboxy-terminal domain, 2): (TS14, RNA in situ) PMID:9533950; (TS13, RNA in situ) PMID:19598128; 1 more
- Coro1b (coronin, actin binding protein 1B): (TS19, immunohistochemistry) PMID:23562652
- Crabp1 (cellular retinoic acid binding protein I): (TS14, RNA in situ) PMID:2547683
- Creb3l3 (cAMP responsive element binding protein 3-like 3): (TS17, RNA in situ) PMID:18704925
- Cyp26a1 (cytochrome P450, family 26, subfamily a, polypeptide 1): (TS19, RNA in situ) PMID:10354487; (TS20, RNA in situ) PMID:10354487; 1 more
- Dab2 (disabled 2, mitogen-responsive phosphoprotein): (TS15, RNA in situ) PMID:10779506
- Dact1 (dishevelled-binding antagonist of beta-catenin 1): (TS14, RNA in situ) PMID:16881060; (TS13, RNA in situ) PMID:16278878; 1 more
- Dkk1 (dickkopf WNT signaling pathway inhibitor 1): (TS15, RNA in situ) PMID:10495270; (TS16, RNA in situ) PMID:10495270
- Dkk2 (dickkopf WNT signaling pathway inhibitor 2): (TS17, RNA in situ) PMID:10495270
- Dlk1 (delta like non-canonical Notch ligand 1): (TS17, immunohistochemistry) PMID:19527784; (TS15, immunohistochemistry) PMID:22298767
- Dpf3 (double PHD fingers 3): (TS15, RNA in situ) PMID:18765789
- Epcam (epithelial cell adhesion molecule): (TS17, immunohistochemistry) PMID:19527784
- Fgf10 (fibroblast growth factor 10): (TS14, RNA in situ) PMID:23951403; (TS14, RNA in situ) PMID:25302779; 2 more
- Fgfr1 (fibroblast growth factor receptor 1): (TS13, RNA in situ) PMID:25302779; (TS14, RNA in situ) PMID:25302779
- Fgfr2 (fibroblast growth factor receptor 2): (TS13, RNA in situ) PMID:25302779; (TS14, RNA in situ) PMID:25302779
- Foxa1 (forkhead box A1): (TS15, RNA in situ) PMID:8187630
- Foxa2 (forkhead box A2): (TS15, RNA in situ) PMID:8187630
- Foxa3 (forkhead box A3): (TS15, RNA in situ) PMID:8187630
- Gata4 (GATA binding protein 4): (TS13, immunohistochemistry) PMID:15767668; (TS15, immunohistochemistry) PMID:15767668; 8 more
- Gata5 (GATA binding protein 5): (TS15, RNA in situ) PMID:9119112
- Gata6 (GATA binding protein 6): (TS15, RNA in situ) PMID:16621466; (TS15, RNA in situ) PMID:15767668; 5 more
- Gtf2ird1 (general transcription factor II I repeat domain-containing 1): (TS17, knock-in reporter) PMID:17239664
- H1f10 (H1.10 linker histone): (TS17, immunohistochemistry) PMID:28766996
- Has2 (hyaluronan synthase 2): (TS15, RNA in situ) PMID:10930438
- Hcn4 (hyperpolarization-activated, cyclic nucleotide-gated K+ 4): (TS14, RNA in situ) PMID:14643687; (TS16, RNA in situ) PMID:14643687
- Hey1 (hairy/enhancer-of-split related with YRPW motif 1): (TS15, RNA in situ) PMID:10415358
- Hgf (hepatocyte growth factor): (TS17, RNA in situ) PMID:10079225; (TS15, RNA in situ) PMID:23951403
- Hlx (H2.0-like homeobox): (TS17, RNA in situ) PMID:8901056; (TS18, RNA in situ) PMID:8901056; 1 more
- Hs6st2 (heparan sulfate 6-O-sulfotransferase 2): (TS13, RNA in situ) PMID:15499561; (TS15, RNA in situ) PMID:15499561
- Itga4 (integrin alpha 4): (TS14, RNA in situ) PMID:11118892; (TS14, immunohistochemistry) PMID:11118892; 1 more
- Jun (Jun proto-oncogene, AP-1 transcription factor subunit): (TS13, RNA in situ) PMID:12798298
- Kdr (kinase insert domain protein receptor): (TS15, RT-PCR) PMID:26739565
- Lbx1 (ladybird homeobox 1): (TS17, RNA in situ) PMID:10079225
- Lhx2 (LIM homeobox protein 2): (TS15, RNA in situ) PMID:18577233; (TS14, RNA in situ) PMID:15261829
- Lhx9 (LIM homeobox protein 9): (TS15, RNA in situ) PMID:18577233; (TS17, immunohistochemistry) PMID:18577233
- Mab21l2 (mab-21-like 2): (TS13, RNA in situ) PMID:23951403; (TS14, RNA in situ) PMID:23951403; 1 more
- Mki67 (antigen identified by monoclonal antibody Ki 67): (TS13, immunohistochemistry) PMID:28766996
- Mrtfb (myocardin related transcription factor B): (TS15, knock-in reporter) PMID:17183527
- Nek6 (NIMA (never in mitosis gene a)-related expressed kinase 6): (TS18, RNA in situ) PMID:11744387
- Nek7 (NIMA (never in mitosis gene a)-related expressed kinase 7): (TS18, RNA in situ) PMID:11744387
- Nfia (nuclear factor I/A): (TS14, RNA in situ) PMID:9056636
- Ofcc1 (orofacial cleft 1 candidate 1): (TS16, RNA in situ) PMID:19766735
- Onecut2 (one cut domain, family member 2): (TS15, knock-in reporter) PMID:17936262
- Pbx3 (pre B cell leukemia homeobox 3): (TS14, RNA in situ) PMID:16434237
- Pecam1 (platelet/endothelial cell adhesion molecule 1): (TS15, RT-PCR) PMID:26739565
- Prox1 (prospero homeobox 1): (TS15, immunohistochemistry) PMID:22252499
- Rarb (retinoic acid receptor, beta): (TS17, RNA in situ) PMID:10842077
- Tal1 (T cell acute lymphocytic leukemia 1): (TS15, RT-PCR) PMID:26739565
- Tbx18 (T-box18): (TS15, RNA in situ) PMID:22252499; (TS13, RNA in situ) PMID:11118889; 1 more
- Tbx2 (T-box 2): (TS15, RNA in situ) PMID:15459098; (TS13, RNA in situ) PMID:15459098
- Tbx5 (T-box 5): (TS17, RNA in situ) PMID:14550786
- Tcf21 (transcription factor 21): (TS15, RNA in situ) PMID:9545521; (TS15, RNA in situ) PMID:9733105
- Tgfb2 (transforming growth factor, beta 2): (TS13, RNA in situ) PMID:7687212; (TS13, immunohistochemistry) PMID:7687212; 1 more
- Vasn (vasorin): (TS15, knock-in reporter) PMID:22426063; (TS15, RNA in situ) PMID:22426063; 1 more
- Vcan (versican): (TS15, RNA in situ) PMID:10930438
- Wnt2 (WNT family member 2): (TS17, RNA in situ) PMID:8951051; (TS15, RNA in situ) PMID:8951051; 2 more
- Wt1 (WT1 transcription factor): (TS15, RNA in situ) PMID:10101119; (TS15, RNA in situ) PMID:23951403; 4 more
- Zfpm2 (zinc finger protein, multitype 2): (TS15, RNA in situ) PMID:10330188; (TS15, RNA in situ) PMID:9927675; 2 more

Further genes annotated to more specific terms (10):
Afp, Cebpb, Foxf1, Hhex, Hnf1a, Hnf1b, Hnf4a, Mttp, Onecut1, Pitx2

Structure: septum transversum
Identifier: EMAPA:16318
Parent terms: part of trunk mesenchyme
Child terms with annotated genes: septum transversum hepatic component (14); septum transversum non-hepatic component (1)
